episodic ataxia type 6
Rattus norvegicus, Rat Genome Database disease ontology annotations

An episodic ataxia that is characterized by nystagmus and dysarthria, and has material basis in autosomal dominant inheritance of mutation in the SLC1A3 gene.

Identifier: DOID:0050994
Synonyms: EA6; SLC1A3-RELATED CONDITION
Parent terms: is a cerebellar ataxia; is a episodic ataxia
Evidence codes: ISO sequence orthology

Genes annotated directly (1):
- Slc1a3 (solute carrier family 1 member 3): ISO from CTD; ISO from OMIM; ISO from ClinVar PMID:25741868
